Organism: Homo sapiens
Source: miEAA, miRWalk GO mature

microRNAs (109):
hsa-miR-1296-5p hsa-miR-107 hsa-miR-421 hsa-miR-93-5p hsa-miR-320a-3p hsa-miR-149-5p hsa-miR-10b-5p hsa-miR-185-5p hsa-miR-96-5p hsa-miR-1-3p hsa-miR-125b-5p hsa-miR-877-3p hsa-miR-877-5p hsa-miR-21-5p hsa-miR-15a-5p hsa-miR-18a-5p hsa-miR-455-3p hsa-miR-935 hsa-miR-361-3p hsa-miR-342-3p hsa-miR-193b-3p hsa-miR-93-3p hsa-miR-29b-3p hsa-miR-378a-5p hsa-miR-181b-5p
hsa-miR-10a-5p hsa-miR-361-5p hsa-miR-30d-5p hsa-let-7i hsa-let-7d hsa-miR-615-3p hsa-miR-32-5p hsa-miR-92b-3p hsa-miR-769-5p hsa-miR-423-3p hsa-miR-17-5p hsa-miR-103a-3p hsa-miR-16-5p hsa-miR-375-3p hsa-miR-124-3p hsa-let-7g hsa-miR-215-5p hsa-miR-191-5p hsa-miR-183-5p hsa-miR-192-5p hsa-let-7i-5p hsa-miR-196a-5p hsa-miR-3619-5p hsa-miR-30e-5p hsa-miR-18b-5p
hsa-miR-26b-5p hsa-miR-19b-3p hsa-miR-30b-5p hsa-miR-378c hsa-miR-186-5p hsa-miR-100-5p hsa-miR-330-5p hsa-miR-502-3p hsa-let-7e hsa-miR-1909-5p hsa-miR-4326 hsa-miR-484 hsa-miR-23b-3p hsa-miR-296-3p hsa-miR-30c-5p hsa-miR-15b-5p hsa-miR-92a-3p hsa-miR-454-3p hsa-miR-125a-5p hsa-miR-590-3p hsa-miR-505-3p hsa-miR-23a-3p hsa-miR-20a-5p hsa-miR-99a-5p hsa-miR-130b-3p
hsa-miR-128-3p hsa-miR-1301-3p hsa-miR-1229-3p hsa-miR-605-5p hsa-let-7e-5p hsa-miR-133a-3p hsa-miR-204-5p hsa-miR-25-3p hsa-miR-324-5p hsa-miR-142-3p hsa-miR-221-3p hsa-miR-503-5p hsa-miR-324-3p hsa-miR-24-3p hsa-miR-122-5p hsa-miR-222-3p hsa-miR-148b-3p hsa-miR-18a-3p hsa-miR-335-5p hsa-miR-7-5p hsa-miR-101-3p hsa-miR-34a-5p hsa-miR-328-3p hsa-miR-181a-5p hsa-miR-98-5p
hsa-miR-331-3p hsa-miR-652-3p hsa-miR-26a-5p hsa-let-7a-5p hsa-let-7b-5p hsa-miR-30a-5p hsa-miR-378a-3p hsa-miR-155-5p hsa-miR-423-5p

microRNA set: GO0018279 protein n linked glycosylation via asparagine
